Disease: maxillary sinusitis
Species: Homo sapiens
Database: Rat Genome Database disease ontology annotations
Description: A sinusitis which involves infection of maxillary sinuses that causes pain or pressure over the cheeks just below the eyes, tooth ache, and headache.
Identifier: DOID:2051
Parent terms: is a sinusitis
Evidence codes: IAGP association of genotype and phenotype

Genes annotated directly (1):
- IRAK4 (interleukin 1 receptor associated kinase 4): IAGP PMID:25707370
